Gene list: PMC12211054-spectrum.00100-25-s0002.pdf-13-NPAS3_NPAS3
Species: Homo sapiens
Database: Harmonizome dataset Rummagene Transcription Factor Associations 2026
Study: PMC12211054
Set type: transcription factor
Association: gene-transcription factor associations from automated text-mining of biomedical literature
Measurement: association by text-mining

Genes (53):
FBXL4, CYB5R2, ITCH, AP1S3, NHLRC2, GRAMD1C, EMP1, USP6NL, CCL14, HMMR, AGXT2, DNM1, METAP1D, ETV7, SUSD2, GLI1, TTYH3, DSCAM, KCNN2, DNAJA1, EGR1, ZNF451, PAQR5, SMN1, DKK3,
ART5, WSB2, TMEM184B, MPV17L2, ZCCHC9, DBNDD1, PLK2, CENPU, MTMR7, MARS1, UBR3, DICER1, ACOT13, ANO7, MAN1C1, CARMIL3, FKBP14, ME1, ATL2, CUEDC1, DRAM1, MIOS, DNAJB5, SPSB1, PPIC,
NFKBIZ, PGD, AACS
